Disease: developmental and epileptic encephalopathy 60
Species: Drosophila melanogaster
Database: Alliance of Genome Resources disease annotations
Description: A developmental and epileptic encephalopathy characterized by onset of infantile spasms, seizures, or myoclonus in the first months of life, hypsarrhythmia on EEG, and severe global developmental delay that has material basis in homozygous or compound heterozygous mutation in the CNPY3 gene on chromosome 6p.
Identifier: DOID:0080432
Synonyms: DEE60; early infantile epileptic encephalopathy 60; EIEE60
Parent terms: is a early infantile epileptic encephalopathy; is a autosomal recessive disease; is a developmental and epileptic encephalopathy
Evidence codes: IEA electronic annotation

Associated genes (1):
- CNPYb (Canopy b): implicated via orthology, IEA based on CNPY3 (Hsa)
